glial cell differentiation
Canis lupus familiaris, Gene Ontology annotations

The process in which a relatively unspecialized cell acquires the specialized features of a glial cell.

Identifier: GO:0010001
Synonyms: glia cell differentiation; neuroglia differentiation
Parent terms: is a cell differentiation; part of gliogenesis
Child terms with annotated genes: microglia differentiation (4); Schwann cell differentiation (15); glial cell fate commitment (1); glial cell development (43); astrocyte differentiation (10); oligodendrocyte differentiation (24); radial glial cell differentiation (2)
Aspect: biological process
Evidence codes: IBA biological aspect of ancestor; IEA electronic annotation

Genes annotated directly (1):
- DTX1 (deltex E3 ubiquitin ligase 1): involved in, IBA

Genes annotated directly: involved in, IEA (9):
ACAN, BCAN, HAPLN1, HAPLN2, HAPLN4, MMP24, NCAN, NFIB, VCAN

Further genes annotated to more specific terms (56):
- ADGRG6 (adhesion G protein-coupled receptor G6)
- B4GALT5 (beta-1,4-galactosyltransferase 5)
- C1QA (complement C1q A chain)
- C5AR1 (complement C5a receptor 1)
- CADM4 (cell adhesion molecule 4)
- CDK5 (cyclin dependent kinase 5)
- CLU (clusterin)
- CSPG5 (chondroitin sulfate proteoglycan 5)
- DAG1 (dystroglycan 1)
- EIF2B1 (eukaryotic translation initiation factor 2B subunit alpha)
- EIF2B2 (eukaryotic translation initiation factor 2B subunit beta)
- EIF2B5 (eukaryotic translation initiation factor 2B subunit epsilon)
- ERBB3 (erb-b2 receptor tyrosine kinase 3)
- FA2H (fatty acid 2-hydroxylase)
- FGF10 (fibroblast growth factor 10)
- GPM6B (glycoprotein M6B)
- HES5 (hes family bHLH transcription factor 5)
- HRAS (HRas proto-oncogene, GTPase)
- IFNG (interferon gamma)
- LGI4 (leucine rich repeat LGI family member 4)
- MAP2K1 (mitogen-activated protein kinase kinase 1)
- MAPK1 (mitogen-activated protein kinase 1)
- METTL14 (methyltransferase 14, N6-adenosine-methyltransferase non-catalytic subunit)
- MIOS (meiosis regulator for oocyte development)
- MXRA8 (matrix remodeling associated 8)
- MYOC (myocilin)
- MYRF (myelin regulatory factor)
- NDRG1 (N-myc downstream regulated 1)
- NR3C1 (nuclear receptor subfamily 3 group C member 1)
- NRROS (negative regulator of reactive oxygen species)
- OLIG1 (oligodendrocyte transcription factor 1)
- OLIG2 (oligodendrocyte transcription factor 2)
- PALS1 (protein associated with LIN7 1, MAGUK p55 family member)
- PI4KA (phosphatidylinositol 4-kinase alpha)
- PLEC (plectin)
- PLP1 (proteolipid protein 1)
- PRDM8 (PR/SET domain 8)
- PRX (periaxin)
- PSEN1 (presenilin 1)
- PTPRZ1 (protein tyrosine phosphatase receptor type Z1)
- QKI (QKI, KH domain containing RNA binding)
- RAF1 (Raf-1 proto-oncogene, serine/threonine kinase)
- S100A9 (S100 calcium binding protein A9)
- SHH (sonic hedgehog signaling molecule)
- SLC8A3 (solute carrier family 8 member A3)
- SOS1 (SOS Ras/Rac guanine nucleotide exchange factor 1)
- SOX10 (SRY-box transcription factor 10)
- SOX11 (SRY-box transcription factor 11)
- SOX4 (SRY-box transcription factor 4)
- SOX9 (SRY-box transcription factor 9)
- TENM4 (teneurin transmembrane protein 4)
- TGFB1 (transforming growth factor beta 1)
- VPS54 (VPS54 subunit of GARP complex)
- VTN (vitronectin)
- ZFP91 (ZFP91 zinc finger protein, atypical E3 ubiquitin ligase)
- ZNF488 (zinc finger protein 488)
